TG(20:1(11Z)/22:4(7Z,10Z,13Z,16Z)/18:3(9Z,12Z,15Z))
Homo sapiens, Harmonizome dataset HMDB Metabolites of Enzymes

Link: http://www.hmdb.ca/metabolites/HMDB50711
Set type: metabolite
Association: protein-metabolite associations by manual literature curation
Measurement: association by literature curation

Genes (34):
CES1, PNPLA4, PNLIPRP1, LIPG, CETP, APOB, APOE, DGAT1, LIPE, LIPC, APOA1, PLB1, CPT2, SLC27A1, LIPA, PNLIP, MOGAT2, CEL, MTTP, PNLIPRP2, LIPF, MOGAT3, MGLL, APOA5, P4HB,
CD36, APOC3, MOGAT1, PNPLA3, LPL, CPT1A, CPT1B, APOA4, DGAT2
